# male mating behavior

Organism: Mus musculus
Source: miEAA, miRPathDB GO Biological process mature

microRNAs (3):
mmu-miR-2861 mmu-miR-503-5p mmu-miR-664-3p
